# seed morphogenesis

Organism: Arabidopsis thaliana
Source: Gene Ontology annotations
Aspect: biological process
Evidence codes: IGI genetic interaction; IMP mutant phenotype

The process in which the anatomical structures of the seed are generated and organized.

Genes annotated directly (11):
- NAC2 (NAC domain containing protein 2): involved in, IMP PMID:18849494
- RGE1 (basic helix-loop-helix (bHLH) DNA-binding superfamily protein): acts upstream of or within, IGI with ICE1 PMID:30570804; IMP PMID:30570804
- DA1 (DA1): acts upstream of or within, IMP PMID:18483219
- SCP2 (sterol carrier protein 2): involved in, IMP PMID:18687588
- MPC (maternally expressed pab C-terminal): involved in, IMP PMID:18796636
- ICE1 (basic helix-loop-helix (bHLH) DNA-binding superfamily protein): acts upstream of or within, IGI with RGE1 PMID:30570804; IMP PMID:30570804
- MEA (SET domain-containing protein): acts upstream of or within, IGI with Fh5 PMID:19783734
- DCL1 (dicer-like 1): acts upstream of or within, IMP PMID:24784759
- Fh5 (formin homology5): acts upstream of or within, IGI with MEA PMID:19783734
- NAM (NAC (No Apical Meristem) domain transcriptional regulator superfamily protein): involved in, IMP PMID:18849494
- ABCA9 (ABC2 homolog 11): acts upstream of or within, IMP PMID:23269834

Identifier: GO:0048317
Parent terms: is a developmental process involved in reproduction; is a post-embryonic plant morphogenesis; part of seed development
